Organism: Homo sapiens
Source: Enrichr library Virus-Host PPI P-HIPSTer 2020
Set type: human proteins that interact, or are predicted to interact, with a virus or viral protein
Resource: http://phipster.org/

Genes (35):
APP, ARHGEF4, ARRB2, B2M, BAG3, CD8A, CDK2, CSNK2A1, CTNNB1, DUT, EGFR, ELAVL1, EP300, ERVK-9, ESR1, EZR, FN1, GRB2, GSK3B, HLA-DMA, ITGA4, KIR3DS1, LILRB1, LILRB2, MSN,
NPM1, SQSTM1, SRC, STAT1, STAT3, SUMO1, SUMO2, TP53, TRIB3, VCAM1

Set: Cercopithecine alphaherpesvirus 2 deoxyuridine triphosphatase (gene: UL50)
